Atrial septal defect ostium secundum
Homo sapiens, Enrichr library Rare Diseases AutoRIF Gene Lists

Set type: genes associated with a disease
Resource: https://amp.pharm.mssm.edu/geneshot/

Genes (44):
- ACE (angiotensin I converting enzyme)
- ACTC1 (actin alpha cardiac muscle 1)
- ACVR2B (activin A receptor type 2B)
- AGA (aspartylglucosaminidase)
- APP (amyloid beta precursor protein)
- ASL (argininosuccinate lyase)
- BCR (BCR activator of RhoGEF and GTPase)
- BOLL (boule RNA binding protein)
- CAD (carbamoyl-phosphate synthetase 2, aspartate transcarbamylase, and dihydroorotase)
- COIL (coilin)
- DAO (D-amino acid oxidase)
- ECD (ecdysoneless cell cycle regulator)
- FAS (Fas cell surface death receptor)
- GATA4 (GATA binding protein 4)
- HP (haptoglobin)
- KDM6A (lysine demethylase 6A)
- KIN (Kin17 DNA and RNA binding protein)
- KIT (KIT proto-oncogene, receptor tyrosine kinase)
- KMT2D (lysine methyltransferase 2D)
- LBX2 (ladybird homeobox 2)
- MAL (mal, T cell differentiation protein (MAL blood group))
- MARCO (macrophage receptor with collagenous structure)
- MARS1 (methionyl-tRNA synthetase 1)
- MBNL1 (muscleblind like splicing regulator 1)
- MPI (mannose phosphate isomerase)
- MSN (moesin)
- MSX1 (msh homeobox 1)
- MTHFR (methylenetetrahydrofolate reductase)
- MVP (major vault protein)
- NKX2-5 (NK2 homeobox 5)
- NODAL (nodal growth differentiation factor)
- PTPN11 (protein tyrosine phosphatase non-receptor type 11)
- PTS (6-pyruvoyltetrahydropterin synthase)
- SHH (sonic hedgehog signaling molecule)
- SRI (sorcin)
- STAR (steroidogenic acute regulatory protein)
- STX18 (syntaxin 18)
- TBX20 (T-box transcription factor 20)
- TBX5 (T-box transcription factor 5)
- TBX6 (T-box transcription factor 6)
- TEC (tec protein tyrosine kinase)
- TF (transferrin)
- UBC (ubiquitin C)
- ZIC3 (Zic family zinc finger 3)
